Retinal Diseases
Homo sapiens, Harmonizome dataset HuGE Navigator Gene-Phenotype Associations

Set type: phenotype
Association: gene-phenotype associations by automated GWAS curation
Measurement: genetic association by text-mining

Genes (118):
- ABCA4 (ATP binding cassette subfamily A member 4)
- ABCB1 (ATP binding cassette subfamily B member 1)
- ABCC6 (ATP binding cassette subfamily C member 6)
- ACE (angiotensin I converting enzyme)
- ADGRV1 (adhesion G protein-coupled receptor V1)
- AGT (angiotensinogen)
- AGTR1 (angiotensin II receptor type 1)
- AIPL1 (AIP like 1 HSP90 co-chaperone)
- ALMS1 (ALMS1 centrosome and basal body associated protein)
- APOA1 (apolipoprotein A1)
- APOE (apolipoprotein E)
- ARL6 (ARF like GTPase 6)
- ARMS2 (age-related maculopathy susceptibility 2)
- BBS1 (Bardet-Biedl syndrome 1)
- BBS10 (Bardet-Biedl syndrome 10)
- BBS2 (Bardet-Biedl syndrome 2)
- BBS4 (Bardet-Biedl syndrome 4)
- BBS5 (Bardet-Biedl syndrome 5)
- BBS7 (Bardet-Biedl syndrome 7)
- BBS9 (Bardet-Biedl syndrome 9)
- BEST1 (bestrophin 1)
- C2 (complement C2)
- CA4 (carbonic anhydrase 4)
- CABP4 (calcium binding protein 4)
- CACNA1F (calcium voltage-gated channel subunit alpha1 F)
- CACNA2D4 (calcium voltage-gated channel auxiliary subunit alpha2delta 4)
- CCL2 (C-C motif chemokine ligand 2)
- CCL5 (C-C motif chemokine ligand 5)
- CCR2 (C-C motif chemokine receptor 2)
- CCR5 (C-C motif chemokine receptor 5)
- CDH23 (cadherin related 23)
- CEP290 (centrosomal protein 290)
- CERKL (CERK like autophagy regulator)
- CFB (complement factor B)
- CFH (complement factor H)
- CNGA1 (cyclic nucleotide gated channel subunit alpha 1)
- CNGA3 (cyclic nucleotide gated channel subunit alpha 3)
- CNGB1 (cyclic nucleotide gated channel subunit beta 1)
- CNGB3 (cyclic nucleotide gated channel subunit beta 3)
- CRB1 (crumbs cell polarity complex component 1)
- CRX (cone-rod homeobox)
- CRYBB3 (crystallin beta B3)
- CX3CR1 (C-X3-C motif chemokine receptor 1)
- CXCL12 (C-X-C motif chemokine ligand 12)
- CYP11B2 (cytochrome P450 family 11 subfamily B member 2)
- EFEMP1 (EGF-like fibulin extracellular matrix protein 1)
- ELOVL4 (ELOVL fatty acid elongase 4)
- FZD4 (frizzled class receptor 4)
- GJA8 (gap junction protein alpha 8)
- GNAT1 (G protein subunit alpha transducin 1)
- GRM6 (glutamate metabotropic receptor 6)
- GUCA1A (guanylate cyclase activator 1A)
- GUCA1B (guanylate cyclase activator 1B)
- GUCY2D (guanylate cyclase 2D, retinal)
- HDAC9 (histone deacetylase 9)
- HLA-B (major histocompatibility complex, class I, B)
- IFNG (interferon gamma)
- IL10 (interleukin 10)
- IL10RA (interleukin 10 receptor subunit alpha)
- IMPDH1 (inosine monophosphate dehydrogenase 1)
- LRAT (lecithin retinol acyltransferase)
- MERTK (MER proto-oncogene, tyrosine kinase)
- MITF (melanocyte inducing transcription factor)
- MKKS (MKKS centrosomal shuttling protein)
- MLH1 (mutL homolog 1)
- MSH2 (mutS homolog 2)
- MTHFR (methylenetetrahydrofolate reductase)
- MYO7A (myosin VIIA)
- MYOC (myocilin)
- NDP (norrin cystine knot growth factor NDP)
- NR2E3 (nuclear receptor subfamily 2 group E member 3)
- NR3C1 (nuclear receptor subfamily 3 group C member 1)
- NRL (neural retina leucine zipper)
- NYX (nyctalopin)
- OCA2 (OCA2 melanosomal transmembrane protein)
- OPA3 (outer mitochondrial membrane lipid metabolism regulator OPA3)
- OPN1LW (opsin 1, long wave sensitive)
- OPN1SW (opsin 1, short wave sensitive)
- OPTN (optineurin)
- PAX3 (paired box 3)
- PAX6 (paired box 6)
- PCDH15 (protocadherin related 15)
- PDE6A (phosphodiesterase 6A)
- PDE6B (phosphodiesterase 6B)
- PRPF3 (pre-mRNA processing factor 3)
- PRPF31 (pre-mRNA processing factor 31)
- PRPF8 (pre-mRNA processing factor 8)
- PRPH2 (peripherin 2)
- PSMD9 (proteasome 26S subunit, non-ATPase 9)
- RDH12 (retinol dehydrogenase 12)
- RDH5 (retinol dehydrogenase 5)
- RGR (retinal G protein coupled receptor)
- RHO (rhodopsin)
- RIMS1 (regulating synaptic membrane exocytosis 1)
- RLBP1 (retinaldehyde binding protein 1)
- ROM1 (retinal outer segment membrane protein 1)
- RP1 (RP1 axonemal microtubule associated)
- RP2 (RP2 activator of ARL3 GTPase)
- RP9 (RP9 pre-mRNA splicing factor)
- RPE65 (retinoid isomerohydrolase RPE65)
- RPGR (retinitis pigmentosa GTPase regulator)
- RPGRIP1 (RPGR interacting protein 1)
- RS1 (retinoschisin 1)
- SAG (S-antigen visual arrestin)
- SEMA4A (semaphorin 4A)
- TIMP3 (TIMP metallopeptidase inhibitor 3)
- TRIM32 (tripartite motif containing 32)
- TSC1 (TSC complex subunit 1)
- TSC2 (TSC complex subunit 2)
- TSPAN12 (tetraspanin 12)
- TTC8 (tetratricopeptide repeat domain 8)
- TTPA (alpha tocopherol transfer protein)
- TULP1 (TUB like protein 1)
- UNC119 (unc-119 lipid binding chaperone)
- USH1C (USH1 protein network component harmonin)
- USH1G (USH1 protein network component sans)
- USH2A (usherin)
- VDR (vitamin D receptor)
